# purine-specific nucleoside:sodium symporter activity (GO:0015390)

Organism: Mus musculus
Source: miEAA, GO Annotations indirect mature

microRNAs (21):
mmu-miR-1195 mmu-miR-1199-5p mmu-miR-1946a mmu-miR-297b-3p mmu-miR-298-5p mmu-miR-3089-5p mmu-miR-363-5p mmu-miR-466a-3p mmu-miR-466d-3p mmu-miR-466e-3p mmu-miR-466f-3p mmu-miR-466n-3p mmu-miR-467f mmu-miR-467g mmu-miR-5098 mmu-miR-511-3p mmu-miR-5135 mmu-miR-546 mmu-miR-669m-3p mmu-miR-709 mmu-miR-876-5p
